Organism: Arabidopsis thaliana
Source: Gene Ontology annotations
Aspect: cellular component
Evidence codes: IEA electronic annotation

Genes annotated directly: part of, IEA (5):
AT4G32970 BRCC36B BRCC36A AT4G32960 AT5G42470

GO term: BRISC complex
A protein complex that contains the FAM175B/ABRO1, BRCC3/BRCC36, BRE/BRCC45 and MERIT40/NBA1 proteins, and specifically cleaves K63-linked polyubiquitin chains.
Identifier: GO:0070552
Parent terms: is a nuclear protein-containing complex
